Set: locomotor
Species: Homo sapiens
Database: Harmonizome dataset GeneRIF Biological Term Annotations
Set type: biological term
Association: gene-biological term associations from literature-supported statements describing functions of genes
Measurement: association by literature curation

Genes (15):
ADIPOQ APP CHRNA6 GJB1 GRIN1 HTT LEP LRRK2 MAPT NTF3 OLIG2 PSEN1 RHOA ROCK1 SNCAIP
